microRNA set: Cellular Senescence
Species: Homo sapiens
Database: miEAA, TAM Function precursor

microRNAs (7):
- hsa-mir-127
- hsa-mir-141
- hsa-mir-23a
- hsa-mir-29c
- hsa-mir-335
- hsa-mir-378a
- hsa-mir-494
